insulin-like growth factor receptor signaling pathway
Mus musculus, Gene Ontology annotations

The series of molecular signals initiated by a ligand binding to an insulin-like growth factor receptor on the surface of a target cell, and ending with the regulation of a downstream cellular process, e.g. transcription.

Identifier: GO:0048009
Synonyms: IGF receptor signaling pathway; IGF receptor signalling pathway
Parent terms: is a cell surface receptor protein tyrosine kinase signaling pathway
Aspect: biological process
Evidence codes: IBA biological aspect of ancestor; IC inferred by curator; IDA direct assay; IEA electronic annotation; IGI genetic interaction; IMP mutant phenotype; IPI physical interaction; ISO sequence orthology; ISS sequence or structural similarity

Genes annotated directly (30):
- Akt1 (Akt serine/threonine kinase 1): involved in, IDA PMID:11784871; IGI with UniProtKB:P05019 PMID:32439763; ISS; IEA; 1 more
- Col6a1 (collagen, type VI, alpha 1): acts upstream of or within, IMP PMID:28043812
- Eif2ak3 (eukaryotic translation initiation factor 2 alpha kinase 3): acts upstream of or within, IMP PMID:12865332
- Ercc1 (excision repair cross-complementing rodent repair deficiency, complementation group 1): acts upstream of or within, IMP PMID:17183314
- Ercc2 (excision repair cross-complementing rodent repair deficiency, complementation group 2): acts upstream of or within, IMP PMID:18545656
- Ghr (growth hormone receptor): involved in, ISO
- Gigyf1 (GRB10 interacting GYF protein 1): acts upstream of or within, IPI with Igf1r PMID:12771153 | involved in, IBA; IEA
- Gigyf2 (GRB10 interacting GYF protein 2): acts upstream of or within, IMP (occurs in fibroblast) PMID:19744960 | involved in, IBA; IEA; ISO
- Grb10 (growth factor receptor bound protein 10): acts upstream of or within, IPI with Igf1r PMID:12771153
- Grb2 (growth factor receptor bound protein 2): involved in, IDA PMID:12483226; IDA PMID:33567274; IEA
- Hras (Hras proto-oncogene, GTPase): involved in, ISO PMID:8828504
- Igf1 (insulin-like growth factor 1): acts upstream of or within, IDA PMID:12805218; ISO | involved in, IGI with Igf1r PMID:32697974; IGI with Igf1r PMID:8402901; IBA; ISO; 2 more
- Igf1r (insulin-like growth factor I receptor): acts upstream of or within, IC PMID:12771153; ISO | involved in, IMP PMID:12483226; IDA PMID:29348399; IGI with UniProtKB:P05019 PMID:32439763; IGI with Igf1 PMID:32697974; 7 more
- Igf2 (insulin-like growth factor 2): acts upstream of or within, ISO | involved in, IDA PMID:29348399; IGI with Igf1r PMID:9281335
- Irs1 (insulin receptor substrate 1): involved in, IDA PMID:12483226; IGI with Igf2 PMID:7969452; IMP PMID:7969452; ISS; 2 more
- Irs2 (insulin receptor substrate 2): involved in, IBA; IEA; ISO
- Irs4 (insulin receptor substrate 4): involved in, IBA
- Kras (Kras proto-oncogene, GTPase): involved in, ISO PMID:33302159
- Map2k1 (mitogen-activated protein kinase kinase 1): involved in, IMP PMID:21699731; IEA
- Map2k2 (mitogen-activated protein kinase kinase 2): involved in, IMP PMID:21699731; IEA
- Map2k5 (mitogen-activated protein kinase kinase 5): involved in, IDA PMID:19654213
- Mapk1 (mitogen-activated protein kinase 1): involved in, IDA PMID:14997210; IDA PMID:24381169
- Mapk3 (mitogen-activated protein kinase 3): involved in, IDA PMID:14997210; ISO PMID:17348861
- Pdpk1 (3-phosphoinositide dependent protein kinase 1): involved in, IDA PMID:23472139; IMP PMID:33377210; IDA PMID:33567274
- Pik3ca (phosphatidylinositol-4,5-bisphosphate 3-kinase catalytic subunit alpha): involved in, IDA PMID:11784871; IMP PMID:26872540
- Pik3r1 (phosphoinositide-3-kinase regulatory subunit 1): involved in, IMP PMID:11784871; IDA PMID:33567274; ISS; ISO; 1 more
- Plcb1 (phospholipase C, beta 1): involved in, IDA PMID:9187110
- Raf1 (Raf1 proto-oncogene, serine/threonine kinase): involved in, IDA PMID:33567274; ISO PMID:23507142
- Shc1 (src homology 2 domain-containing transforming protein C1): involved in, IGI with Igf1r PMID:12483226; ISO PMID:8776723
- Sos1 (SOS Ras/Rac guanine nucleotide exchange factor 1): involved in, IDA PMID:33567274; ISO PMID:8828504
